Organism: Mus musculus
Source: Mouse Genome Informatics, Mammalian Phenotype annotations of single-gene genotypes

Genes whose perturbation gives this phenotype (2):
- Bmp4 (bone morphogenetic protein 4): Bmp4<tm2Blh>/Bmp4<+> PMID:10749566
- Nfia (nuclear factor I/A): Nfia<tm1Rmg>/Nfia<+> PMID:17530927

Further genes annotated to more specific terms (3):
- Agtr2 (angiotensin II receptor, type 2)
- Aqp2 (aquaporin 2)
- Upk3a (uroplakin 3A)

Phenotype: abnormal ureterovesical junction morphology
any structural anomaly of the valve-like structure found at the site of entry of the ureter into the urinary bladder, normally displays an oblique angulation through the detrusor to avoid reflux of urine up the ureters and the kidney
Identifier: MP:0011488
Synonyms: abnormal vesicoureteral junction morphology
Parent terms: is a abnormal renal/urinary system morphology
Child terms with annotated genes: ureterovesical junction obstruction (2); abnormal ureteral orifice morphology (2)
